microRNA set: GFPT2
Species: Homo sapiens
Database: miEAA, NPInter mature

microRNAs (59):
- hsa-miR-101-3p
- hsa-miR-1178-3p
- hsa-miR-1197
- hsa-miR-1251-5p
- hsa-miR-128-3p
- hsa-miR-1289
- hsa-miR-137-3p
- hsa-miR-142-3p
- hsa-miR-143-3p
- hsa-miR-144-3p
- hsa-miR-146a-3p
- hsa-miR-149-3p
- hsa-miR-154-3p
- hsa-miR-198
- hsa-miR-199a-3p
- hsa-miR-199b-3p
- hsa-miR-2117
- hsa-miR-216a-3p
- hsa-miR-221-3p
- hsa-miR-222-3p
- hsa-miR-25-3p
- hsa-miR-26b-3p
- hsa-miR-27a-3p
- hsa-miR-27b-3p
- hsa-miR-30a-3p
- hsa-miR-30b-3p
- hsa-miR-30c-1-3p
- hsa-miR-30d-3p
- hsa-miR-30e-3p
- hsa-miR-3125
- hsa-miR-3129-5p
- hsa-miR-3137
- hsa-miR-3163
- hsa-miR-32-3p
- hsa-miR-363-3p
- hsa-miR-367-3p
- hsa-miR-3681-3p
- hsa-miR-4255
- hsa-miR-4269
- hsa-miR-4273
- hsa-miR-4279
- hsa-miR-4312
- hsa-miR-4770
- hsa-miR-500a-3p
- hsa-miR-502-3p
- hsa-miR-510-5p
- hsa-miR-517-5p
- hsa-miR-520a-3p
- hsa-miR-525-3p
- hsa-miR-592
- hsa-miR-6088
- hsa-miR-618
- hsa-miR-630
- hsa-miR-642a-5p
- hsa-miR-659-3p
- hsa-miR-665
- hsa-miR-92a-1-5p
- hsa-miR-92b-3p
- hsa-miR-935
